Transcription factor: Prdm5 (PR domain containing 5)
Species: Mus musculus
Database: DoRothEA, low-confidence levels D and E
Confidence scale: A (highest, curated) to E (lowest, predicted from motifs or co-expression)

Confidence E, negative mode of regulation (498):
2510009E07Rik, 5730480H06Rik, Aadat, Aass, Abi2, Acbd6, Acox2, Acss3, Acvr2a, Adam12, Adam22, Adam23, Adam32, Adamts12, Adamts6, Adamts7, Adamtsl3, Adgrb3, Afg2a, Ahi1, Akap11, Akap7, Alg9, Alkbh8, Alms1,
Anapc1, Ank2, Ankar, Ankdd1a, Ankrd6, Anp32e, Antxr1, Apbb2, Arhgap12, Arhgap21, Arhgef40, Arhgef6, Armc2, Armcx1, Armcx4, Armcx5, Arvcf, Asph, Astn2, AW554918, B3galnt1, B3gnt9, B4galnt1, B4galt6, Bbof1,
Bbs4, Bdh2, Bex3, Bhlhe41, Bicc1, Bicd1, Bnc2, C1qtnf3, Ca5b, Cachd1, Caps2, Capstert, Carf, Casd1, Cav2, Cbx5, Ccdc14, Ccdc169, Ccdc39, Ccdc50, Ccdc88a, Ccnd2, Cd47, Cdh11, Cep112,
Cep120, Cep126, Cep170, Cep44, Cep57, Cep57l1, Cep78, Cep83, Cep85l, Cfap91, Chic1, Cibar1, Cip2a, Clasp2, Cmpk2, Cntln, Cntn1, Cntn6, Cntnap1, Cobll1, Col15a1, Col16a1, Col5a1, Col6a1, Col6a2,
Coq7, Coro2b, Cox18, Cplane1, Cpsf6, Creb3l2, Crispld1, Cryzl1, Ctso, Cyp46a1, Czib, Dcbld2, Dclk2, Ddhd1, Ddhd2, Ddx60, Dennd1b, Dennd6a, Dgke, Dgkh, Dicer1, Dis3l2, Dlc1, Dmd, Dmgdh,
Dmxl2, Dnajc10, Dnajc18, Dnm1l, Dnm3, Dok6, Dop1a, Dph6, Dpy19l3, Dpysl3, Drp2, Dtwd1, Dzip1, Dzip1l, Ecd, Eef1akmt2, Eeig2, Efemp2, Eid1, Eid2b, Epb41l2, Epha3, Epm2aip1, Exog, Extl2,
Fam171b, Fam204a, Fam47e, Fancm, Far1, Fbxl2, Fbxo36, Fbxo4, Fbxw8, Fer, Fgf2, Fign, Fkbp14, Fkbp7, Fktn, Fli1, Fndc3a, Frem1, Fsd1l, Fubp1, Fxyd6, Galnt16, Gas7, Gdap1, Gk5,
Gli1, Gli2, Gli3, Glmn, Gnb4, Gnpda2, Golim4, Gpatch2, Gpr173, Gprasp1, Grik3, Gsap, Gstm7, Gucy1a2, Gulp1, Gxylt2, Haus7, Hcfc2, Hdac9, Hdx, Hectd2, Hfm1, Hgf, Hgsnat, Hltf,
Hmgb1, Hmgcll1, Hmgn5, Hnrnpa3, Hnrnpdl, Hnrnpr, Hsf2bp, Hspa12a, Hydin, Hykk, Ibtk, Ica1l, Ids, Ifi44, Ifi44l, Ift27, Ift52, Ift81, Ift88, Igsf11, Inpp4a, Insc, Ints2, Iqschfp, Irag1,
Kcnip4, Klhdc1, Klhl13, Klhl4, Lama4, Leprot, Lima1, Limch1, Lix1l, Loxl2, Lpgat1, Lrch2, Lrp6, Lrrc34, Lrrc49, Lrrcc1, Lyplal1, Maged2, Magi2, Mapk10, Mapk8, Mapk9, Mboat2, Mcam, Mdfic,
Me3, Mef2a, Mef2c, Mfap4, Mfsd8, Micu3, Mipol1, Miso1, Mmp16, Mon2, Mroh8, Mtap, Mtr, Mtx3, Mx1, Mx2, Myef2, Myoc, Naalad2, Naaladl2, Nap1l3, Nap1l5, Nav2, Nav3, Ndnf,
Necab1, Nhs, Niban1, Nid2, Nipsnap3b, Nkain2, Nlgn3, Nova1, Npas3, Nr2c1, Nubpl, Nucks1, Nudt6, Olfml1, P3h3, Pabpc5, Paqr3, Parp11, Parp2, Pbx1, Pcbp4, Pcdhb10, Pcdhb11, Pcdhb12, Pcdhb15,
Pcdhb17, Pcdhb18, Pcdhb19, Pcdhb20, Pcdhb4, Pcdhb5, Pcdhb6, Pcdhb7, Pcdhb8, Pcdhb9, Pcdhga5, Pde5a, Pde8b, Pdgfc, Pdlim7, Phip, Phldb1, Pias2, Pibf1, Pip4p2, Pja2, Pkd2, Pkn2, Pknox2, Plaat5,
Plcb1, Plekha2, Plekhh2, Plppr4, Plscr4, Plxnb3, Pmp22, Poglut3, Polk, Pot1a, Pot1b, Pou2f1, Ppfibp1, Ppip5k2, Ppp1r12a, Prepl, Prex2, Prkg1, Prtg, Psip1, Ptch2, Ptgfr, Rab11fip2, Rab28, Radx,
Ranbp17, Rasa1, Rasal2, Rbbp7, Rbfox2, Rbm25, Rbms3, Rcor3, Reck, Rerg, Rfx5, Rfx8, Rfxap, Rgs22, Rhot1, Rimklb, Rnf141, Rnf180, Rnf217, Rps6kl1, Rragb, Rsad2, Rtel1, Rttn, Runx1t1,
Ryr3, Saxo6, Sbf2, Scfd1, Schip1, Sdc2, Sema3d, Sema5a, Sema6d, Senp6, Senp7, Septin2, Setbp1, Sgcd, Sgce, Shprh, Skic8, Slc10a7, Slc12a1, Slc16a2, Slc23a2, Slc25a32, Slc25a36, Slc26a7, Slc30a9,
Slc35a3, Slc4a7, Slc8a1, Slit2, Slit3, Smarce1, Sntb1, Sorcs1, Spag16, Spag8, Spata20, Spata6, Spef2, Sspn, Sting1, Stk32a, Stx7, Syne1, Sytl2, Tanc1, Tarbp1, Tas2r103, Tas2r109, Tas2r110, Tas2r113,
Tas2r115, Tas2r116, Tas2r117, Tas2r123, Tas2r125, Tas2r129, Tas2r140, Tbc1d32, Tbcel, Tceal7, Tcerg1, Tcf4, Tctn1, Tecta, Tet2, Timp2, Tlcd5, Tmem168, Tmem231, Tmem237, Tmem263, Tmem67, Tnni3k, Tnrc6c, Traf5,
Trappc6b, Trdmt1, Trim2, Trim33, Trmt11, Tro, Trpc1, Trpm3, Tsen2, Tshz3, Tspan2, Ttc14, Ttc21b, Ttc28, Ttc8, Ttyh2, Tub, Txnrd3, U2surp, Uba5, Ubald2, Ubr1, Uggt2, Usp11, Vamp4,
Vps36, Vstm4, Wdr17, Wdr70, Wsb1, Xkr4, Xpo4, Ythdc2, Zbtb7b, Zc2hc1a, Zc3h12b, Zdhhc15, Zdhhc17, Zfp280c, Zfp280d, Zfp445, Zfp516, Zfp532, Zfp618, Zfp9, Zkscan16, Znhit6, Zranb2
